# negative regulation of circadian sleep/wake cycle, REM sleep

Organism: Canis lupus familiaris
Source: Gene Ontology annotations
Aspect: biological process
Evidence codes: IEA electronic annotation

Any process that stops, prevents or reduces the duration or quality of rapid eye movement (REM) sleep.

Genes annotated directly (1):
- GHRL (ghrelin and obestatin prepropeptide): involved in, IEA

Identifier: GO:0042322
Synonyms: down regulation of circadian sleep/wake cycle, REM sleep; down-regulation of circadian sleep/wake cycle, REM sleep; downregulation of circadian sleep/wake cycle, REM sleep; negative regulation of REM sleep
Parent terms: is a regulation of circadian sleep/wake cycle, REM sleep; is a negative regulation of circadian sleep/wake cycle, sleep
Regulates: negatively regulates circadian sleep/wake cycle, REM sleep
